Organism: Drosophila melanogaster
Source: Gene Ontology annotations
Aspect: molecular function
Evidence codes: IBA biological aspect of ancestor; ISS sequence or structural similarity

Genes annotated directly (2):
- AIF (Apoptosis inducing factor): enables, ISS
- Dhpr (Dihydropteridine reductase): enables, IBA

GO term: NADH binding
Binding to the reduced form, NADH, of nicotinamide adenine dinucleotide, a coenzyme involved in many redox and biosynthetic reactions.
Identifier: GO:0070404
Synonyms: NAD (reduced) binding; reduced NAD binding; reduced nicotinamide adenine dinucleotide binding
Parent terms: is a anion binding; is a NAD binding
